microRNA set: FIG4
Species: Homo sapiens
Database: miEAA, miRTarBase mature

microRNAs (55):
hsa-miR-1-3p, hsa-miR-106a-3p, hsa-miR-122-5p, hsa-miR-1284, hsa-miR-130a-3p, hsa-miR-130b-3p, hsa-miR-1976, hsa-miR-26b-5p, hsa-miR-301a-3p, hsa-miR-301b-3p, hsa-miR-3135b, hsa-miR-325, hsa-miR-329-3p, hsa-miR-335-5p, hsa-miR-362-3p, hsa-miR-3652, hsa-miR-3666, hsa-miR-377-3p, hsa-miR-3941, hsa-miR-4252, hsa-miR-4279, hsa-miR-4295, hsa-miR-4423-5p, hsa-miR-4430, hsa-miR-4438,
hsa-miR-4476, hsa-miR-454-3p, hsa-miR-4722-3p, hsa-miR-4768-5p, hsa-miR-4778-3p, hsa-miR-4789-3p, hsa-miR-498-5p, hsa-miR-504-3p, hsa-miR-5089-5p, hsa-miR-545-3p, hsa-miR-603, hsa-miR-619-5p, hsa-miR-6501-5p, hsa-miR-6504-3p, hsa-miR-6506-5p, hsa-miR-6727-3p, hsa-miR-6747-3p, hsa-miR-6778-3p, hsa-miR-6787-3p, hsa-miR-6807-5p, hsa-miR-6809-3p, hsa-miR-6833-3p, hsa-miR-6849-3p, hsa-miR-6873-3p, hsa-miR-6876-5p,
hsa-miR-6884-3p, hsa-miR-6889-3p, hsa-miR-7151-3p, hsa-miR-744-3p, hsa-miR-8485
